Organism: Mus musculus (genes given as human orthologs)
Source: Harmonizome dataset MPO Gene-Phenotype Associations
Set type: phenotype
Association: gene-phenotype associations from phenotyping studies of knockout mice
Measurement: association by various assays depending on phenotype

Genes (747):
A2M, ABCA1, ABCA5, ABCB11, ABCB4, ABCC2, ABCG1, ABCG5, ABHD5, ABL1, ACADL, ACADM, ACADS, ACADVL, ACAN, ACOT11, ACOT13, ACOX1, ACTA1, ACVR2B, ACVRL1, ADA, ADAR, ADCYAP1, ADD2,
ADIPOQ, ADIPOR1, ADIPOR2, ADK, ADM, AEBP1, AGA, AGPAT2, AGPAT5, AGRP, AGT, AHR, AIP, AKT1, AKT2, ALMS1, AMACR, ANGPTL3, ANK1, ANKS6, APC, APEX1, APOB, APOC1, APOF,
ARF6, ARG1, ARHGAP1, ARID3A, ARID4A, ARIH2, ARRDC3, ARSG, ASAH1, ASIP, ASXL1, ATF4, ATF6, ATG5, ATOX1, ATP7A, ATP7B, ATP8B1, ATR, ATXN2, AZIN1, B9D1, BAG1, BAG3, BBS2,
BBS4, BCAR1, BCKDK, BCO1, BCO2, BCR, BCS1L, BHLHA15, BHMT, BICC1, BIN3, BIRC6, BMP4, BMP5, BPNT1, BRD1, BRD2, BRD4, BSCL2, BSG, BUB1, C3, C5AR2, CASP8, CAV1,
CAVIN3, CBFB, CBL, CBS, CCAR2, CCBE1, CCDC39, CCKBR, CCL13, CCN3, CCNG1, CCR1, CCR2, CCR5, CD1D, CD36, CDKAL1, CDKN1A, CDKN1B, CEBPA, CES1, CFC1, CHD2, CHKA, CHST14,
CHTOP, CIAPIN1, CIDEC, CIROZ, CLCA2, CLN3, CLOCK, CNOT3, COL1A1, COL3A1, CP, CPT1C, CRBN, CRH, CRKL, CRTC3, CSF1, CSHL1, CSPG4, CTBS, CTH, CTHRC1, CTNNB1, CTSA, CTSG,
CUL3, CXCL12, CXCL14, CXCR2, CYBRD1, CYP11B2, CYP19A1, CYP1A1, CYP2E1, CYP7A1, CYS1, DBI, DDIT3, DECR1, DEDD, DGAT1, DHCR7, DICER1, DLK1, DNAAF3, DNAH11, DNAH5, DNAJC15, DNM1L, DNMT3B,
DPH1, DRD2, DUSP1, DYRK1A, EBF1, EFEMP1, EGFR, EGR1, EIF2AK4, EIF3M, EIF6, ELOA, ELOVL5, ENPP1, ENTPD1, ENTPD5, EPAS1, EPB41, EPHA3, EPM2A, EPM2AIP1, EPO, EPOR, ERCC1, ERCC4,
ERCC5, ERN1, ESR2, F5, FABP1, FABP2, FABP3, FABP5, FABP6, FADS2, FAH, FAIM, FAM20B, FAS, FASLG, FBXL5, FECH, FEN1, FES, FFAR1, FFAR4, FGA, FGF21, FGFR2, FGL1,
FKBP1A, FLI1, FLNA, FLT4, FNIP1, FOXA2, FOXM1, FOXN1, FOXO1, FOXP3, FSTL3, FUZ, G0S2, G6PC1, GAB1, GATA1, GATA2, GATA6, GATM, GBA1, GBE1, GCK, GDF1, GHR, GIMAP1-GIMAP5,
GJB1, GLA, GLB1, GLMP, GNA11, GNMT, GOLM1, GPAM, GPER1, GPI, GPR12, GPRC6A, GPX7, GRB10, GRB14, GRN, GSK3A, GSK3B, GSTZ1, GTF2IRD1, GUCY2C, GYS1, GYS2, HABP2, HADHA,
HADHB, HAMP, HDAC3, HEXA, HEXB, HEY2, HFE, HGF, HHEX, HIF1AN, HJV, HK1, HLX, HMGCL, HMOX1, HNF1A, HNF4A, HPRT1, HR, HRH1, HSD11B1, HSD3B7, HSPG2, HYAL1, HYAL2,
ICMT, IDUA, IFITM1, IFNG, IFNGR1, IFT88, IGF1R, IGF2, IGF2BP1, IGF2R, IGFBP1, IGFBP2, IGFBP3, IKBKB, IKBKG, IKZF1, IL10, IL1R1, IL22, IL27RA, IL5, IL6, IL6ST, INHA, INS,
INSR, INVS, IQGAP2, IREB2, IRF8, ITGB3, ITPRID2, JAK1, JAK2, JARID2, JMJD6, JUN, JUND, JUP, KAT6A, KCNQ1OT1, KDM3A, KIFAP3, KISS1, KISS1R, KIT, KITLG, KL, KLF1, KLF15,
KLF2, KLF3, KLF6, KMT2A, KMT2B, KRAS, KRT18, KRT8, LACTB2, LDHA, LDLR, LEFTY1, LEFTY2, LEP, LEPR, LGMN, LGR4, LHX2, LIF, LIG1, LIPA, LIPE, LIPI, LMF1, LPIN1,
LPL, LRP1, LRP6, LSR, LTA, LTB, LTBP1, LTF, LYZ, MACROH2A1, MAN2B1, MAN2C1, MANBA, MAP2K4, MAPK14, MAPK6, MAPK8IP1, MARK2, MARK3, MARVELD2, MAT1A, MBD5, MBTD1, MC4R, MDK,
MDM2, MECOM, MECP2, MED1, MEG3, MEGF8, MEIS1, MEN1, MET, MFSD2A, MFSD8, MGAT3, MGAT4A, MGLL, MIR122, MIR378A, MKS1, MLXIPL, MME, MMUT, MOGAT2, MORF4L1, MPV17, MRAP2, MRTFB,
MST1, MST1R, MSTN, MSX1, MTAP, MTF1, MTHFD2, MTSS1, MTTP, MYB, MYCN, MYH10, NAGLU, NCF1, NCKAP1L, NCOA3, NCOA5, NCOA6, NCOR1, NCOR2, NDFIP1, NEGR1, NEIL1, NEU1, NF1,
NF2, NFE2L1, NFE2L2, NGFR, NHLRC1, NLRP3, NMU, NOCT, NODAL, NOS1, NOS2, NOS3, NOTCH1, NPBWR1, NPC1, NPC1L1, NPC2, NPM1, NPRL3, NPY5R, NPY6RP, NQO1, NR0B2, NR1D1, NR1H3,
NR1H4, NR2C2, NR3C1, NRAS, NTRK2, OCA2, OMA1, ONECUT2, OPA3, OSMR, OTC, P2RY13, PAFAH2, PANK1, PAPPA2, PASK, PBRM1, PBX1, PCCA, PCK1, PCTP, PDCD1, PDGFB, PDX1, PDZK1,
PECAM1, PEMT, PEX1, PEX11A, PEX11B, PEX13, PEX2, PEX5, PEX7, PHIP, PHYH, PIK3R1, PILRA, PITPNA, PITX2, PITX3, PKD1, PKD2, PKHD1, PKNOX1, PLA2G12B, PLA2G15, PLA2G1B, PLAU, PLAUR,
PLG, PLIN1, PLIN2, PLIN5, PNLIP, PNPLA2, PNRC2, POMC, POR, POU2F1, POU3F2, PPARA, PPARD, PPARG, PPARGC1A, PPARGC1B, PPP1R15B, PPT1, PPT2, PRDX6, PREP, PREX1, PRKAB1, PRKAB2, PRKAG1,
PRKAR2B, PRKCD, PRKCI, PRL, PRLH, PROC, PROS1, PROX1, PSAP, PTCD2, PTGER4, PTGS2, PTK2, PTN, PTPN11, PTPN12, RAD17, RAF1, RAMP2, RAPGEF2, RASGRP1, RASSF2, RB1, RB1CC1, RBL1,
RBP1, RC3H1, RCAN2, RDH10, RDH16, RDX, REL, RELA, RELB, RETN, RFX5, RGN, RHBDD3, RIGI, RPGRIP1L, RPS6, RRM2B, RTN4RL1, RUNX1, RUNX2, RXRA, SAFB, SAMD4A, SC5D, SCD,
SCG5, SCO2, SCP2, SEC61A1, SELENBP1, SELP, SENP1, SERPINA12, SERPINC1, SERPINE1, SERTAD2, SESN2, SFN, SGMS2, SGSH, SHARPIN, SHROOM3, SIAH1, SIK3, SIN3B, SIRPA, SIRT3, SIRT7, SKP2, SLC11A2,
SLC13A1, SLC13A5, SLC16A1, SLC19A1, SLC19A3, SLC20A1, SLC22A5, SLC25A13, SLC26A1, SLC27A5, SLC2A4, SLC31A1, SLC37A4, SLC39A2, SLC39A5, SLC40A1, SLC47A1, SLC5A10, SLIT3, SMAP1, SMARCA4, SMG1, SMPD1, SNORD50A, SNORD50B,
SNX27, SOAT1, SOAT2, SOCS1, SOCS2, SOCS3, SOD1, SOD2, SOX17, SP3, SPEN, SPI1, SPP1, SPTA1, SPTB, SPTBN1, SRA1, SREBF1, SREBF2, SRSF10, STARD10, STARD3, STARD4, STAT1, STAT5B,
STEAP3, STEAP4, STK11, STX2, TAB2, TACC3, TBK1, TBX3, TCEA1, TDG, TERF2IP, TET2, TFR2, TFRC, TGFB1, TGFBR3, TH, THEM4, THEM5, THRA, TICAM1, TIMP3, TK2, TKT, TLL1,
TLR2, TLR4, TLR5, TMEM14C, TMOD3, TMPRSS6, TNF, TNFRSF11A, TNIP1, TNNT3, TP53, TRAF6, TREX1, TRIB1, TRPM2, TRPV1, TSC1, TSC2, TTC7A, TUB, TWIST2, TXNIP, TXNRD2, UACA, UBC,
UCN3, UNC93B1, UROS, UTS2, VHL, VPS54, VTI1B, WASF1, WHRN, WNT5A, WT1, WWOX, XBP1, XIRP2, XPA, XYLT2, YBX1, ZDHHC13, ZFP36L2, ZFPM1, ZFPM2, ZIC3

Gene list: abnormal liver morphology
any structural anomaly of the bile-secreting organ that is important for detoxification, for fat, carbohydrate, and protein metabolism, and for glycogen storage (Mammalian Phenotype Ontology, MP_0000598)
Link: http://www.informatics.jax.org/searches/Phat.cgi?id=MP:0000598
